PMC3401231-pone.0041003.s006.xls-293T Flag-Tax-3 down-Gene Symbol
Homo sapiens, Enrichr library Rummagene signatures

Study: PMC3401231
Set type: gene sets mined from supplementary tables of open-access papers
Resource: https://rummagene.com/

Labelled down (30):
- ADAMTS6 (ADAM metallopeptidase with thrombospondin type 1 motif 6)
- ANGPT1 (angiopoietin 1)
- ANXA1 (annexin A1)
- ARRDC3 (arrestin domain containing 3)
- CLU (clusterin)
- COL14A1 (collagen type XIV alpha 1 chain)
- CORO6 (coronin 6)
- DOHH (deoxyhypusine hydroxylase)
- EYA1 (EYA transcriptional coactivator and phosphatase 1)
- FAT3 (FAT atypical cadherin 3)
- FLRT3 (fibronectin leucine rich transmembrane protein 3)
- FOXC1 (forkhead box C1)
- GDF11 (growth differentiation factor 11)
- KRTAP19-3 (keratin associated protein 19-3)
- LAMA4 (laminin subunit alpha 4)
- MAP2 (microtubule associated protein 2)
- PCDH18 (protocadherin 18)
- PGK2 (phosphoglycerate kinase 2)
- PRSS23 (serine protease 23)
- SEMA3C (semaphorin 3C)
- SLC24A1 (solute carrier family 24 member 1)
- SLC26A7 (solute carrier family 26 member 7)
- SLC8A1 (solute carrier family 8 member A1)
- SOX4 (SRY-box transcription factor 4)
- STC1 (stanniocalcin 1)
- TNIK (TRAF2 and NCK interacting kinase)
- TXNIP (thioredoxin interacting protein)
- WNK3 (WNK lysine deficient protein kinase 3)
- ZNF467 (zinc finger protein 467)
- ZNF503 (zinc finger protein 503)
